mdl-1 (Mad-like protein 1)
Caenorhabditis elegans, TransmiR v3, ChIP-seq

Level 1: binding at a predicted promoter (14):
cel-mir-52, cel-mir-8210, cel-mir-34, cel-mir-354, cel-mir-60, cel-mir-356a, cel-mir-246, cel-mir-1830, cel-mir-230, cel-mir-4929, cel-mir-1832a, cel-mir-8186-1, cel-mir-5549, cel-mir-5595

Level 2: binding at a promoter supported by high-throughput data (10):
- cel-let-7
- cel-mir-2215
- cel-mir-229
- cel-mir-54
- cel-mir-55
- cel-mir-56
- cel-mir-64
- cel-mir-65
- cel-mir-66
- cel-mir-8186-2
